Organism: Homo sapiens
Source: Enrichr library BioPlex 2017
Set type: proteins that physically interact with the named protein or belong to its complex
Resource: http://bioplex.hms.harvard.edu/

Genes (11):
ACTR1B DCTN6 PROS1 SLC25A15 ZNF655 VPS52 MRPL10 DCTN4 RTL8C NEK4 MAP2K7

Gene list: C4BPB
